Pathway: glycolysis III (from glucose)
Species: Saccharomyces cerevisiae
Database: YeastCyc, ConsensusPathDB

Genes (22):
- CDC19 (pyruvate kinase CDC19)
- EMI2 (putative glucokinase)
- ENO1 (phosphopyruvate hydratase ENO1)
- ENO2 (phosphopyruvate hydratase ENO2)
- ERR1 (phosphopyruvate hydratase ERR1)
- ERR2 (phosphopyruvate hydratase ERR2)
- ERR3 (phosphopyruvate hydratase ERR3)
- FBA1 (fructose-bisphosphate aldolase FBA1)
- GLK1 (glucokinase)
- GPM1 (phosphoglycerate mutase GPM1)
- HXK1 (hexokinase 1)
- HXK2 (hexokinase 2)
- NGK1 (hexokinase)
- PFK1 (6-phosphofructokinase subunit alpha)
- PFK2 (6-phosphofructokinase subunit beta)
- PGI1 (glucose-6-phosphate isomerase)
- PGK1 (phosphoglycerate kinase)
- PYK2 (pyruvate kinase PYK2)
- TDH1 (glyceraldehyde-3-phosphate dehydrogenase (phosphorylating) TDH1)
- TDH2 (glyceraldehyde-3-phosphate dehydrogenase (phosphorylating) TDH2)
- TDH3 (glyceraldehyde-3-phosphate dehydrogenase (phosphorylating) TDH3)
- TPI1 (triose-phosphate isomerase TPI1)
